nephrotic syndrome type 22
Homo sapiens, Rat Genome Database disease ontology annotations

A familial nephrotic syndrome characterized by onset of progressive kidney dysfunction in infancy, edema, hypoproteinemia, proteinuria, microscopic hematuria, effacement of the podocyte foot processes, glomerulosclerosis, and thickening of the glomerular basement membrane that has material basis in homozygous or compound heterozygous mutation in the NOS1AP gene on chromosome 1q23.3.

Identifier: DOID:0112268
Synonyms: NOS1AP-RELATED CONDITION; NPHS22
Parent terms: is a autosomal recessive disease; is a familial nephrotic syndrome
Evidence codes: IAGP association of genotype and phenotype

Genes annotated directly (1):
- NOS1AP (nitric oxide synthase 1 adaptor protein): IAGP from ClinVar; IAGP from OMIM; IAGP from ClinVar PMID:25741868; 1 more
